microRNA set: KICSTOR complex (GO:0140007)
Species: Mus musculus
Database: miEAA, GO Annotations indirect mature

microRNAs (6):
mmu-miR-185-5p, mmu-miR-1943-5p, mmu-miR-3473a, mmu-miR-712-5p, mmu-miR-741-3p, mmu-miR-882
